Organism: Mus musculus
Source: miEAA, NPInter mature

microRNAs (3):
- mmu-miR-299a-5p
- mmu-miR-299b-3p
- mmu-miR-351-5p

microRNA set: NONMMUG015142
